# mxl-3 (Protein mxl-3)

Organism: Caenorhabditis elegans
Source: TFLink, small- and large-scale evidence

Targets (215):
acdh-9, aco-2, acs-17, adh-1, alg-2, algn-5, arf-5, arrd-19, asb-2, asm-3, atad-3, atg-16.2, atg-9, atg9, atp-1, bag-1, bir-1, bmy-1, btbd-10, cash-1, cbp-1, ccch-1, cct-7, cct-8, cdap-2,
cdc-48.1, cdk-2, ceh-38, cel-1, cJTB-like, clec-50, cln-3.1, clsp-1, cnk-1, cnnm-2, cox-5A, cox-5B, cpt-2, cpt-4, crh-2, csb-1, ctf-4, cyc-2.1, dad-1, dnj-14, dnj-19, dnj-28, dpm-3, dpy-27, dpyd-1,
drap-1, drr-2, dyn-1, ears-2, eas-1, eef-1A.1, eef-1B.1, eef-1G, eef-2, eel-1, eif-3.C, ekl-4, emb-1, enpl-1, epg-7, epg-9, erm-1, erp-44.1, etr-1, fahd-1, fust-1, gcc-1, git-1, glit-1, gpa-1,
gst-12, gst-13, gst-20, gst-5, gst-7, gstk-1, hars-1, hat-1, his-1, hmg-1.1, hmg-11, hrpk-1, hsr-9, hyl-2, ifet-1, iff-2, ile-2, imb-1, immt-1, imp-2, ins-39, ipla-2, ipla-6, jtr-1, larp-1,
let-721, let-805, lgg-1, lin-42, lin-46, lin-53, lipl-5, maa-1, malt-1, mans-3, mask-1, mboa-7, mcrs-1, mek-1, met-1, mif-4, mlt-7, mog-4, mrps-28, mtcu-2, nas-29, nhl-2, nhr-119, nhr-32, nhr-35,
nhr-47, nhr-60, nhr-68, nhr-79, nipi-3, npp-14, nra-2, nrde-2, pah-1, pals-31, pbs-1, pck-2, pdi-1, pdi-2, pdi-3, pdi-6, pes-5, pinn-1, plrg-1, pms-2, ppm-1.A, ppm-2, prp-19, rab-14, rad-51,
ragc-1, rfc-4, rheb-1, rme-4, rpa-2, rpl-11.2, rpl-15, rpl-18A, rpl-35, rpl-37A, rpl-7A, rps-12, rps-19, rps-20, rps-23, rps-24, rps-28, rps-3A, rsp-8, ruvb-2, sdc-2, sec-12, sec-15, sec-61.B, sec-61.G,
serp-1.1, set-16, set-21, sgt-1, ska-3, snr-4, snx-1, spcs-3, spk-1, sqv-3, sre-23, srh-76, sucl-1, supr-1, sym-4, taf-12, tag-340, tap-1, tasp-1, tmed-10, trap-1, trap-2, trap-3, tre-1, trpp-9,
twk-5, ubql-1, ucr-2.1, ucr-2.2, uggt-1, unc-43, vdac-1, vha-1, vha-13, vha-8, vig-1, viro-2, vpr-1, wip-1, zfp-3
